Organism: Rattus norvegicus
Source: Rat Genome Database, Mammalian Phenotype annotations

Genes whose perturbation gives this phenotype (1):
- Wwox (WW domain-containing oxidoreductase): PMID:18676360

Phenotype: decreased seminal vesicle weight
reduction in the weight of one or both of the two folded, sac shaped, glands that is a diverticulum of the ductus deferens
Identifier: MP:0004910
Synonyms: decreased seminal gland weight; reduced seminal gland weight; reduced seminal vesicle weight
Parent terms: is a small seminal vesicle; is a abnormal seminal vesicle weight
